# TKFC

Organism: Homo sapiens
Source: miEAA, miRTarBase mature

microRNAs (13):
hsa-miR-4524b-3p hsa-miR-4790-5p hsa-miR-744-3p hsa-miR-26b-5p hsa-miR-6864-3p hsa-miR-1182 hsa-miR-129-5p hsa-miR-4423-5p hsa-miR-8055 hsa-miR-6501-5p hsa-miR-4524a-3p hsa-miR-3672 hsa-miR-4315
